microRNA set: PDCD6
Species: Homo sapiens
Database: miEAA, NPInter mature

microRNAs (52):
- hsa-miR-106a-3p
- hsa-miR-106b-3p
- hsa-miR-10a-3p
- hsa-miR-10b-3p
- hsa-miR-1197
- hsa-miR-129-5p
- hsa-miR-1306-3p
- hsa-miR-136-3p
- hsa-miR-143-3p
- hsa-miR-145-3p
- hsa-miR-151a-3p
- hsa-miR-152-3p
- hsa-miR-186-3p
- hsa-miR-20b-3p
- hsa-miR-21-3p
- hsa-miR-214-5p
- hsa-miR-216a-3p
- hsa-miR-217-5p
- hsa-miR-218-1-3p
- hsa-miR-22-3p
- hsa-miR-25-3p
- hsa-miR-28-3p
- hsa-miR-300
- hsa-miR-328-3p
- hsa-miR-346
- hsa-miR-365a-3p
- hsa-miR-365b-3p
- hsa-miR-3681-3p
- hsa-miR-372-3p
- hsa-miR-373-3p
- hsa-miR-381-3p
- hsa-miR-423-5p
- hsa-miR-4770
- hsa-miR-485-3p
- hsa-miR-488-3p
- hsa-miR-493-5p
- hsa-miR-494-3p
- hsa-miR-495-3p
- hsa-miR-506-3p
- hsa-miR-5195-3p
- hsa-miR-519d-3p
- hsa-miR-526b-3p
- hsa-miR-532-3p
- hsa-miR-542-3p
- hsa-miR-582-3p
- hsa-miR-590-3p
- hsa-miR-6088
- hsa-miR-6835-3p
- hsa-miR-7-2-3p
- hsa-miR-876-5p
- hsa-miR-92a-1-5p
- hsa-miR-93-3p
